# troponin complex

Organism: Xenopus laevis
Source: Gene Ontology annotations
Aspect: cellular component
Evidence codes: IEA electronic annotation

A complex of accessory proteins (typically troponin T, troponin I and troponin C) found associated with actin in muscle thin filaments; involved in calcium regulation of muscle contraction.

Genes annotated directly: part of, IEA (10):
tnni1.2.L tnni1.S tnni2.L tnni2.S tnni3.L tnni3.S tnnt1.S tnnt2.L tnnt3.L tnnt3.S

Further genes annotated to more specific terms (2):
tnnc1.L tnnc1.S

Identifier: GO:0005861
Parent terms: is a protein-containing complex; part of striated muscle thin filament
Child terms with annotated genes: cardiac Troponin complex (2)
